# regulatory T cell, placenta full term

Organism: Homo sapiens
Source: Human Reference Atlas ASCT+B tables
Organ: placenta full term
References: doi:10.1038/ni904

Gene markers (1):
FOXP3

Located in: endometrial stroma
